# cerebral cortex (part 1 of 12)

Organism: Mus musculus
Source: Alliance of Genome Resources curated wild-type expression
Aspect: anatomical structure
Further genes annotated only to more specific terms: 1659

Genes expressed here (5643):
- 0710001D07Rik: (TS28, RNA in situ) PMID:15226823
- 1700088E04Rik: (TS28, knock-in reporter) PMID:24194600
- 1700128F08Rik: (TS21, RNA in situ) PMID:16033648; (TS27, RNA in situ) PMID:16033648
- 1810015C11Rik (RIKEN cDNA 1810015C11 gene): (TS28, RNA in situ) PMID:16602821
- 2010015M23Rik (RIKEN cDNA 2010015M23 gene): (TS21, RNA in situ) PMID:16033648; (TS27, RNA in situ) PMID:16033648
- 2410002F23Rik: (TS28, RNA in situ) PMID:15226823; (TS28, RNA in situ) PMID:16602821
- 2510002D24Rik: (TS27, RT-PCR) PMID:29571919; (TS28, western) PMID:29571919; 1 more
- 2810037O22Rik: (TS28, RNA in situ) PMID:15226823
- 4833439L19Rik: (TS28, RNA in situ) PMID:16602821
- 4921533I20Rik: (TS21, RNA in situ) PMID:16033648; (TS27, RNA in situ) PMID:16033648
- 4930507D05Rik: (TS28, RNA in situ) PMID:16602821
- 4930563E22Rik: (TS28, knock-in reporter) PMID:24194600
- 4933409K07Rik: (TS28, RNA in situ) PMID:16901643
- 4933427D14Rik: (TS28, knock-in reporter) PMID:24194600
- 4933427I04Rik: (TS27, RNA in situ) PMID:16033648
- 8430408J09Rik: (TS23, RNA in situ) PMID:21267068
- 9130024F11Rik: (TS22, RNA in situ) PMID:14681479
- 9630010G10Rik: (TS28, RNA in situ) PMID:16602821
- A1cf (APOBEC1 complementation factor): (TS21, RNA in situ) PMID:16033648; (TS27, RNA in situ) PMID:16033648
- A230006K03Rik (RIKEN cDNA A230006K03 gene): (TS28, RT-PCR) PMID:16404148
- A2m (alpha-2-macroglobulin): (TS28, RNA in situ) PMID:16602821
- A330009N23Rik: (TS28, RNA in situ) PMID:16602821
- A330076H08Rik: (TS28, RNA in situ) PMID:16602821
- A730056I06Rik: (TS27, RNA in situ) PMID:14651920
- A930024E05Rik: (TS22, RT-PCR) PMID:31317506; (TS22, northern) PMID:31317506; 4 more
- A930036K24Rik: (TS28, RNA in situ) PMID:15226823
- Aacs: (TS22, RNA in situ) PMID:14681479
- Aadac: (TS22, RNA in situ) PMID:14681479
- Aak1: (TS28, RNA in situ) PMID:15226823
- Aars1: (TS22, RNA in situ) PMID:14681479
- Aass: (TS28, RT-PCR) PMID:11163791
- Aatf (apoptosis antagonizing transcription factor): (TS22, RNA in situ) PMID:14681479; (TS28, RNA in situ) PMID:16602821
- AB041806 (hypothetical protein, MNCb-2457): (TS28, RNA in situ) PMID:16602821
- Abat: (TS22, RNA in situ) PMID:14681479
- Abca1: (TS22, RNA in situ) PMID:14681479; (TS28, knock-in reporter) PMID:24194600
- Abca3: (TS28, knock-in reporter) PMID:24194600
- Abcb1a: (TS28, RT-PCR); (TS28, RNA in situ) PMID:16602821
- Abcb1b: (TS28, RNA in situ) PMID:16602821
- Abcb6 (ATP-binding cassette, sub-family B member 6): (TS28, RNA in situ) PMID:16602821
- Abcb7: (TS28, RNA in situ) PMID:16602821
- Abcb8 (ATP-binding cassette, sub-family B member 8): (TS28, RNA in situ) PMID:16602821
- Abcb9: (TS22, RNA in situ) PMID:14681479
- Abcc5: (TS22, RNA in situ) PMID:14681479
- Abcc9: (TS22, RNA in situ) PMID:14681479
- Abcd2: (TS22, RNA in situ) PMID:14681479
- Abcd3: (TS22, RNA in situ) PMID:14681479
- Abcd4 (ATP-binding cassette, sub-family D member 4): (TS22, RNA in situ) PMID:14681479; (TS23, RNA in situ) PMID:21267068
- Abcf1: (TS28, knock-in reporter) PMID:28542262
- Abcf2: (TS22, RNA in situ) PMID:14681479
- Abcg1: (TS22, RNA in situ) PMID:14681479; (TS28, RT-PCR)
- Abcg2: (TS28, knock-in reporter) PMID:24194600; (TS27, RNA in situ) PMID:14651920
- Abcg4: (TS22, RNA in situ) PMID:14681479
- Abhd14a: (TS28, RT-PCR) PMID:14667578
- Abhd4: (TS28, RNA in situ) PMID:16602821
- Abhd5 (abhydrolase domain containing 5): (TS28, RNA in situ) PMID:16602821
- Abhd8: (TS28, knock-in reporter) PMID:24194600
- Abi1: (TS28, RT-PCR); (TS27, RT-PCR) PMID:35253879; 2 more
- Abi2: (TS24, immunohistochemistry) PMID:15572692; (TS28, RNA in situ) PMID:10995551
- Abitram: (TS28, knock-in reporter) PMID:24194600
- Abl1 (Abl proto-oncogene 1, non-receptor tyrosine kinase): (TS28, western) PMID:9883720; (TS22, RNA in situ) PMID:14681479
- Abl2: (TS28, western) PMID:9883720
- Abr: (TS23, RT-PCR) PMID:23416452; (TS27, RT-PCR) PMID:23416452; 2 more
- Abracl: (TS22, RNA in situ) PMID:14681479
- Abtb1: (TS24, RNA in situ) PMID:15953540
- Acaa1a: (TS22, RNA in situ) PMID:14681479
- Acaa2: (TS22, RNA in situ) PMID:14681479
- Acaca: (TS22, RNA in situ) PMID:14681479
- Acad11: (TS28, RNA in situ) PMID:16602821
- Acad8: (TS22, RNA in situ) PMID:14681479
- Acad9: (TS22, RNA in situ) PMID:14681479
- Acadl: (TS22, RNA in situ) PMID:14681479
- Acadm: (TS22, RNA in situ) PMID:14681479; (TS28, RNA in situ) PMID:16602821; 2 more
- Acadsb: (TS22, RNA in situ) PMID:14681479
- Acadvl: (TS22, RNA in situ) PMID:14681479
- Acap1: (TS28, knock-in reporter) PMID:24194600
- Acat2: (TS28, knock-in reporter) PMID:24194600; (TS22, RNA in situ) PMID:14681479
- Acd: (TS22, RT-PCR) PMID:28437249; (TS26, RT-PCR) PMID:28437249; 4 more
- Ace: (TS28, RT-PCR); (TS25, western) PMID:36875692; 1 more
- Ache (acetylcholinesterase): (TS28, RT-PCR); (TS22, RNA in situ) PMID:14681479
- Acin1: (TS27, RNA in situ) PMID:16033648; (TS21, RNA in situ) PMID:16033648
- Ackr1: (TS28, RNA in situ) PMID:16602821
- Ackr2: (TS28, RNA in situ) PMID:16602821
- Ackr3: (TS20, RNA in situ) PMID:25085881; (TS20, RNA in situ) PMID:20681075; 5 more
- Ackr4: (TS28, RT-PCR); (TS28, RNA in situ) PMID:16602821; 1 more
- Acly: (TS25, RT-PCR) PMID:27215380; (TS28, knock-in reporter) PMID:14662765; 2 more
- Aco1: (TS25, RT-PCR) PMID:27215380; (TS22, RNA in situ) PMID:14681479
- Aco2: (TS25, western) PMID:27215380; (TS28, RNA in situ) PMID:16602821; 2 more
- Acot1: (TS22, RNA in situ) PMID:14681479
- Acot2: (TS22, RNA in situ) PMID:14681479; (TS20, RT-PCR) PMID:31097699
- Acot3: (TS22, RNA in situ) PMID:14681479
- Acot4: (TS22, RNA in situ) PMID:14681479
- Acot7: (TS28, RNA in situ) PMID:15226823; (TS28, RNA in situ) PMID:16602821; 1 more
- Acox1: (TS26, western) PMID:14586000; (TS22, RNA in situ) PMID:14681479
- Acp1: (TS28, RNA in situ) PMID:16602821; (TS22, RNA in situ) PMID:14681479
- Acp2: (TS22, RNA in situ) PMID:14681479; (TS28, RNA in situ) PMID:16602821
- Acsbg1 (acyl-CoA synthetase bubblegum family member 1): (TS27, western) PMID:27287808; (TS28, western) PMID:27287808; 5 more
- Acsl1: (TS22, RNA in situ) PMID:14681479
- Acsl3: (TS22, RNA in situ) PMID:14681479
- Acsl4: (TS22, RNA in situ) PMID:14681479
- Acsl6: (TS22, RNA in situ) PMID:14681479
- Acsm2: (TS28, knock-in reporter) PMID:24194600
- Acss1: (TS22, RNA in situ) PMID:14681479
- Acss2 (acyl-CoA synthetase short-chain family member 2): (TS22, RNA in situ) PMID:14681479; (TS28, western) PMID:34620845
- Acta1: (TS28, RT-PCR)
- Actb: (TS25, RT-PCR) PMID:39966711; (TS23, RT-PCR) PMID:39966711; 1 more
- Actc1 (actin, alpha, cardiac muscle 1): (TS28, RNA in situ) PMID:16602821; (TS22, RNA in situ) PMID:14681479
- Actg1: (TS23, RNA in situ) PMID:16919471; (TS28, RNA in situ) PMID:16602821
- Actl6a: (TS28, RNA in situ) PMID:16602821; (TS24, RT-PCR) PMID:26655900; 1 more
- Actl6b: (TS24, immunohistochemistry) PMID:26655900; (TS24, RT-PCR) PMID:26655900
- Actr10: (TS22, RNA in situ) PMID:14681479
- Actr1a: (TS28, western) PMID:31910261; (TS27, western) PMID:31910261; 1 more
- Acvr1: (TS28, RNA in situ) PMID:16602821; (TS20, RNA in situ) PMID:7577669
- Acvr1b: (TS20, RNA in situ) PMID:7577669; (TS28, RNA in situ) PMID:16602821
- Acvr1c: (TS28, RNA in situ) PMID:16602821
- Acvr2a: (TS28, RNA in situ) PMID:16602821
- Acvr2b: (TS28, RNA in situ) PMID:16602821
- Acvrl1: (TS28, RNA in situ) PMID:16602821; (TS28, knock-in reporter); 1 more
- Ada: (TS28, RT-PCR)
- Adad1: (TS27, RNA in situ) PMID:16033648; (TS21, RNA in situ) PMID:16033648
- Adad2: (TS21, RNA in situ) PMID:16033648; (TS27, RNA in situ) PMID:16033648
- Adam10: (TS28, RNA in situ) PMID:11032903; (TS25, RNA in situ) PMID:11032903
- Adam11: (TS25, RT-PCR) PMID:37923173; (TS28, RNA in situ) PMID:16602821; 2 more
- Adam17: (TS24, immunohistochemistry) PMID:26651291; (TS20, western) PMID:23755270; 3 more
- Adam2: (TS28, RT-PCR)
- Adam21: (TS28, RT-PCR)
- Adam23 (a disintegrin and metallopeptidase domain 23): (TS27, RT-PCR) PMID:24589776; (TS28, knock-in reporter) PMID:24194600; 1 more
- Adam5: (TS27, RNA in situ) PMID:16033648; (TS21, RNA in situ) PMID:16033648
- Adamts1: (TS22, RNA in situ) PMID:14681479
- Adamts10: (TS23, RNA in situ) PMID:15355968
- Adamts4: (TS25, RNA in situ) PMID:22819337; (TS28, RT-PCR); 2 more
- Adamts5: (TS28, RT-PCR)
- Adar: (TS25, RT-PCR) PMID:23416452; (TS28, RT-PCR) PMID:23416452; 7 more
- Adarb1: (TS28, RNA in situ) PMID:16602821; (TS28, RT-PCR) PMID:23416452; 5 more
- Adarb2: (TS22, RNA in situ) PMID:14681479; (TS27, RNA in situ) PMID:16033648
- Adat1: (TS22, RNA in situ) PMID:14681479
- Adck2 (aarF domain containing kinase 2): (TS28, knock-in reporter) PMID:24194600
- Adcy1: (TS28, RNA in situ) PMID:16615126; (TS28, RNA in situ) PMID:15844169; 3 more
- Adcy2: (TS22, RNA in situ) PMID:14681479; (TS28, RNA in situ) PMID:16602821; 1 more
- Adcy3: (TS28, RNA in situ) PMID:16615126; (TS22, RNA in situ) PMID:14681479; 2 more
- Adcy4: (TS22, RNA in situ) PMID:14681479; (TS28, RT-PCR)
- Adcy5: (TS28, RT-PCR); (TS28, RNA in situ) PMID:16615126; 2 more
- Adcy6: (TS22, RNA in situ) PMID:14681479; (TS28, RNA in situ) PMID:16615126; 1 more
- Adcy7: (TS22, RNA in situ) PMID:14681479; (TS28, RT-PCR)
- Adcy8: (TS22, RNA in situ) PMID:14681479; (TS22, RNA in situ) PMID:16615126; 1 more
- Adcy9: (TS22, RNA in situ) PMID:14681479; (TS28, RNA in situ) PMID:16615126
- Adcyap1: (TS28, RNA in situ) PMID:16602821; (TS22, immunohistochemistry) PMID:17115416
- Adcyap1r1 (adenylate cyclase activating polypeptide 1 receptor 1): (TS21, RT-PCR) PMID:12417650; (TS22, immunohistochemistry) PMID:17115416; 1 more
- Add2: (TS23, RNA in situ) PMID:21267068
- Adgra1: (TS28, knock-in reporter) PMID:24194600
- Adgrb2: (TS28, RT-PCR); (TS28, knock-in reporter) PMID:24194600; 1 more
- Adgre1: (TS22, RNA in situ) PMID:34321999; (TS22, immunohistochemistry) PMID:37900274; 1 more
- Adgre5: (TS28, RT-PCR); (TS28, knock-in reporter)
- Adgrg1: (TS24, immunohistochemistry) PMID:36453010
- Adgrl1: (TS28, RNA in situ) PMID:16602821; (TS28, western) PMID:28018171; 1 more
- Adh5: (TS22, RNA in situ) PMID:14681479
- Adhfe1: (TS22, RNA in situ) PMID:14681479
- Adipor1: (TS28, RT-PCR)
- Adipor2: (TS28, RT-PCR); (TS28, knock-in reporter) PMID:24194600; 1 more
- Adk (adenosine kinase): (TS28, RT-PCR); (TS22, RNA in situ) PMID:14681479; 2 more
- Adnp: (TS28, RNA in situ) PMID:16602821
- Adnp2 (ADNP homeobox 2): (TS28, RT-PCR) PMID:18179478; (TS28, RNA in situ) PMID:15226823
- Adora1: (TS28, RT-PCR); (TS28, knock-in reporter) PMID:24194600
- Adora2a: (TS28, RT-PCR); (TS28, RNA in situ) PMID:16602821
- Adora2b: (TS28, knock-in reporter) PMID:28238550; (TS28, RT-PCR); 1 more
- Adprh: (TS23, RNA in situ) PMID:16919471
- Adra1b: (TS28, RNA in situ) PMID:16602821
- Adra2a: (TS28, RNA in situ) PMID:16602821
- Adra2b: (TS28, RNA in situ) PMID:16602821
- Adra2c: (TS28, RNA in situ) PMID:16602821
- Adrb1: (TS28, RT-PCR)
- Adrb2: (TS28, immunohistochemistry) PMID:21224388; (TS28, RNA in situ) PMID:16602821
- Adrb3: (TS28, RNA in situ) PMID:16602821
- Adsl (adenylosuccinate lyase): (TS28, RNA in situ) PMID:16602821; (TS22, RNA in situ) PMID:14681479
- Adss2: (TS22, RNA in situ) PMID:14681479
- Aen: (TS20, RT-PCR) PMID:33462115
- Aff1: (TS22, RNA in situ) PMID:14681479
- Aff2: (TS22, RNA in situ) PMID:14681479; (TS24, RNA in situ) PMID:19000783; 4 more
- Aff3: (TS28, RNA in situ) PMID:16602821; (TS27, RNA in situ) PMID:12079280; 3 more
- Aff4: (TS22, RNA in situ) PMID:14681479
- Afg2a: (TS28, knock-in reporter) PMID:24194600
- Afg3l2: (TS21, RNA in situ) PMID:16033648; (TS27, RNA in situ) PMID:16033648
- Afmid: (TS22, RNA in situ) PMID:14681479
- Agap1: (TS28, RNA in situ) PMID:16602821
- Agbl1: (TS28, RNA in situ) PMID:16602821; (TS28, RT-PCR) PMID:16952463
- Agbl2: (TS28, RT-PCR) PMID:16952463
- Agbl3: (TS28, RT-PCR) PMID:16952463
- Ager: (TS24, immunohistochemistry) PMID:19679874
- Aggf1: (TS21, RNA in situ) PMID:16033648; (TS27, RNA in situ) PMID:16033648
- Agk: (TS22, RNA in situ) PMID:14681479
- Agl: (TS25, RT-PCR) PMID:27215380; (TS22, RNA in situ) PMID:14681479
- Ago2: (TS27, RNA in situ) PMID:16033648; (TS21, RNA in situ) PMID:16033648
- Ago3: (TS27, RNA in situ) PMID:16033648; (TS21, RNA in situ) PMID:16033648
- Ago4: (TS27, RNA in situ) PMID:16033648; (TS21, RNA in situ) PMID:16033648
- Agpat1 (1-acylglycerol-3-phosphate O-acyltransferase 1): (TS28, knock-in reporter) PMID:24194600
- Agpat3: (TS22, RNA in situ) PMID:14681479
- Agpat5: (TS22, RNA in situ) PMID:14681479
- Agps: (TS22, RNA in situ) PMID:14681479
- Agrn: (TS28, RNA in situ) PMID:15226823
- Agtpbp1 (ATP/GTP binding protein 1): (TS28, RT-PCR) PMID:16952463; (TS28, RNA in situ) PMID:16602821
- Agtr1a: (TS28, RNA in situ) PMID:16602821
- Ahctf1: (TS28, RNA in situ) PMID:16602821
- Ahcy: (TS22, RNA in situ) PMID:14681479
- Ahcyl1: (TS22, RNA in situ) PMID:14681479
- Ahcyl2: (TS22, RNA in situ) PMID:14681479
- AI426330: (TS28, RNA in situ) PMID:15226823
- AI593442: (TS22, RNA in situ) PMID:14681479
- AI606473: (TS22, RNA in situ) PMID:14681479
- AI837181: (TS28, knock-in reporter) PMID:24194600
- Aif1: (TS20, immunohistochemistry) PMID:41825653; (TS21, immunohistochemistry) PMID:31712428; 10 more
- Aifm2: (TS28, RNA in situ) PMID:16602821
- Ajap1: (TS28, knock-in reporter) PMID:24194600
- Ajuba: (TS21, RNA in situ) PMID:15618518
- Ak2: (TS28, RT-PCR); (TS22, RNA in situ) PMID:14681479
- Ak3: (TS22, RNA in situ) PMID:14681479
- Ak4: (TS28, RNA in situ) PMID:16602821; (TS22, RNA in situ) PMID:14681479
- Akap1: (TS21, RNA in situ) PMID:16033648; (TS24, RNA in situ) PMID:9065479; 1 more
- Akap10: (TS28, RNA in situ) PMID:16602821
- Akap11: (TS28, knock-in reporter) PMID:24194600
- Akap12: (TS28, RNA in situ) PMID:16602821
- Akap6: (TS28, RNA in situ) PMID:16602821
- Akap7: (TS28, immunohistochemistry) PMID:21224388; (TS26, immunohistochemistry) PMID:21224388
- Akap8: (TS28, RNA in situ) PMID:16602821; (TS22, RNA in situ) PMID:14681479
- Akap8l: (TS28, RNA in situ) PMID:16602821
- Akap9: (TS28, RT-PCR) PMID:36627242; (TS28, RNA in situ) PMID:16602821
- Akna: (TS22, RNA in situ) PMID:14681479; (TS28, RNA in situ) PMID:16602821
- Akr1a1: (TS22, RNA in situ) PMID:14681479
- Akr1b1: (TS22, RNA in situ) PMID:14681479
- Akt1: (TS24, western) PMID:27680501; (TS27, western) PMID:34556581; 4 more
- Akt2: (TS28, RNA in situ) PMID:16602821; (TS28, RNA in situ) PMID:9620559
- Akt3: (TS28, RNA in situ) PMID:16602821
- Alas2: (TS28, RT-PCR)
- Aldh18a1: (TS22, RNA in situ) PMID:14681479; (TS23, RNA in situ) PMID:16919471
- Aldh1a1: (TS28, RNA in situ) PMID:11744377
- Aldh1a2: (TS25, RT-PCR) PMID:29029363
- Aldh1a3: (TS22, RNA in situ) PMID:14681479; (TS28, RNA in situ) PMID:11744377; 2 more
- Aldh1l1: (TS22, RNA in situ) PMID:14681479; (TS25, immunohistochemistry) PMID:17111379
- Aldh2: (TS22, RNA in situ) PMID:14681479
- Aldh3a2: (TS22, RNA in situ) PMID:14681479
- Aldh4a1 (aldehyde dehydrogenase 4 family, member A1): (TS22, RNA in situ) PMID:14681479
- Aldh6a1: (TS28, RNA in situ) PMID:16602821
- Aldh7a1: (TS28, RNA in situ) PMID:16602821; (TS22, RNA in situ) PMID:14681479
- Aldoa (aldolase A, fructose-bisphosphate): (TS28, knock-in reporter) PMID:24194600; (TS22, RNA in situ) PMID:14681479; 1 more
- Aldob: (TS25, RT-PCR) PMID:27215380
- Aldoc: (TS22, RNA in situ) PMID:14681479; (TS25, RT-PCR) PMID:27215380; 1 more
- Alg10: (TS28, knock-in reporter) PMID:24194600
- Alg11: (TS28, knock-in reporter) PMID:24194600
- Alg14: (TS28, knock-in reporter) PMID:24194600
- Alg2: (TS22, RNA in situ) PMID:14681479; (TS28, knock-in reporter) PMID:24194600
- Alg3: (TS22, RNA in situ) PMID:14681479
- Alg8: (TS22, RNA in situ) PMID:14681479
- Alk: (TS27, RT-PCR) PMID:37291945; (TS24, immunohistochemistry) PMID:16458083; 7 more
- Alkal2: (TS28, RT-PCR) PMID:37291945; (TS23, RNA in situ) PMID:37291945; 2 more
- Alkbh8: (TS21, RNA in situ) PMID:16033648
- Alms1: (TS28, RNA in situ) PMID:16602821
- Alox12b: (TS28, northern) PMID:9837935
- Als2: (TS28, immunohistochemistry) PMID:18558633; (TS28, RNA in situ) PMID:16602821; 3 more
- Alyref: (TS27, RNA in situ) PMID:16033648; (TS21, RNA in situ) PMID:16033648
- Alyref2: (TS21, RNA in situ) PMID:16033648; (TS22, RNA in situ) PMID:21122108; 1 more
- Amd1: (TS22, RNA in situ) PMID:14681479
- Amd2: (TS22, RNA in situ) PMID:14681479
- Amelx: (TS24, immunohistochemistry) PMID:19097165; (TS26, immunohistochemistry) PMID:19097165; 2 more
- Amhr2: (TS28, immunohistochemistry) PMID:26753790
- Amigo1: (TS28, knock-in reporter) PMID:24194600; (TS28, RNA in situ) PMID:16602821
- Amy1: (TS22, RNA in situ) PMID:14681479
- Anapc1: (TS28, western) PMID:34942119; (TS27, western) PMID:34942119
- Anapc13: (TS28, knock-in reporter) PMID:24194600
- Anapc15: (TS28, knock-in reporter) PMID:24194600
- Anapc4: (TS27, western) PMID:34942119; (TS28, western) PMID:34942119
- Anapc5: (TS27, western) PMID:34942119; (TS28, western) PMID:34942119
- Anapc7: (TS27, western) PMID:34942119; (TS28, western) PMID:34942119
- Ang2: (TS24, RNA in situ) PMID:21127017; (TS24, immunohistochemistry) PMID:21127017; 1 more
- Angpt2: (TS28, RNA in situ) PMID:16602821
- Ank: (TS23, RNA in situ) PMID:12056852
- Ank1: (TS28, RNA in situ) PMID:16602821
- Ank2 (ankyrin 2, brain): (TS28, RNA in situ) PMID:16602821; (TS24, western) PMID:31910261; 2 more
- Ank3: (TS28, western) PMID:31910261; (TS27, western) PMID:31910261; 3 more
- Ankfy1: (TS21, RNA in situ) PMID:15618518; (TS27, western) PMID:10092534; 5 more
- Ankhd1: (TS27, RNA in situ) PMID:16033648; (TS21, RNA in situ) PMID:16033648
- Ankib1: (TS28, knock-in reporter) PMID:24194600
- Ankk1: (TS22, immunohistochemistry) PMID:27166167; (TS28, immunohistochemistry) PMID:27166167
- Ankrd11 (ankyrin repeat domain 11): (TS23, western) PMID:25556659; (TS20, RT-PCR) PMID:25556659; 6 more
- Ankrd33b (ankyrin repeat domain 33B): (TS28, RNA in situ) PMID:15226823
- Ankrd54 (ankyrin repeat domain 54): (TS28, RNA in situ) PMID:16602821
- Anks3: (TS28, RNA in situ) PMID:15226823
- Ano1: (TS22, RNA in situ) PMID:14681479
- Anp32a: (TS28, immunohistochemistry) PMID:25866766; (TS27, immunohistochemistry) PMID:25866766; 3 more
- Anpep: (TS22, RNA in situ) PMID:14681479
- Antxr2 (anthrax toxin receptor 2): (TS23, RT-PCR) PMID:33903225; (TS26, RT-PCR) PMID:33903225
- Anxa5: (TS28, RNA in situ) PMID:16602821; (TS28, RT-PCR)
- Ap1ar: (TS28, knock-in reporter) PMID:24194600
- Ap1g1: (TS23, immunohistochemistry) PMID:11591131; (TS28, knock-in reporter) PMID:24194600
- Ap1m1: (TS23, RNA in situ) PMID:11591131
- Ap1m2: (TS23, RNA in situ) PMID:11591131
- Ap2a1: (TS20, western) PMID:38086550; (TS28, western) PMID:38086550
- Ap2b1: (TS28, RNA in situ) PMID:16602821; (TS22, RNA in situ) PMID:14681479
- Ap2m1: (TS22, RNA in situ) PMID:14681479; (TS20, western) PMID:38086550
- Ap3d1: (TS28, RNA in situ) PMID:16602821
- Ap3s1: (TS27, RNA in situ) PMID:14651920
- Ap3s2: (TS28, knock-in reporter) PMID:24194600
- Ap4e1: (TS28, knock-in reporter) PMID:24194600
- Ap4m1: (TS28, RNA in situ) PMID:19559397
- Apba2: (TS22, RNA in situ) PMID:14681479
- Apbb1: (TS22, RNA in situ) PMID:14681479; (TS28, RNA in situ) PMID:8894693
- Apc (APC, WNT signaling pathway regulator): (TS28, immunohistochemistry) PMID:16148239; (TS28, RT-PCR); 1 more
- Aph1a (aph1 homolog A, gamma secretase subunit): (TS28, RNA in situ) PMID:16602821; (TS28, knock-in reporter) PMID:24194600
- Aph1b: (TS23, RNA in situ) PMID:21267068
- Aph1c: (TS28, knock-in reporter) PMID:24194600
- Api5: (TS28, RNA in situ) PMID:16602821
- Aplnr: (TS28, RNA in situ) PMID:16602821
- Aplp1: (TS28, RNA in situ) PMID:16602821
- Apobec3: (TS22, RNA in situ) PMID:14681479
- Apoc2: (TS28, RNA in situ) PMID:16602821
- Apod: (TS28, RNA in situ) PMID:16602821
- Apoe: (TS28, RT-PCR); (TS28, RNA in situ) PMID:16602821; 1 more
- App (amyloid beta precursor protein): (TS28, RNA in situ) PMID:11032903; (TS22, RNA in situ) PMID:14681479; 3 more
- Aprt: (TS22, RNA in situ) PMID:14681479
- Aptx: (TS28, knock-in reporter) PMID:24194600
- Aqp11: (TS28, knock-in reporter) PMID:24194600
- Aqp4: (TS24, immunohistochemistry) PMID:24915007; (TS28, western) PMID:36769371; 9 more
- Ar: (TS27, immunohistochemistry) PMID:28204507; (TS25, RT-PCR) PMID:30319350; 3 more
- Araf: (TS28, northern) PMID:1690378
- Arc: (TS28, RNA in situ) PMID:16602821
- Arf1 (ARF GTPase 1): (TS28, knock-in reporter) PMID:24194600; (TS28, western) PMID:38227057; 1 more
- Arf2: (TS28, immunohistochemistry) PMID:38227057; (TS28, western) PMID:38227057
- Arf3: (TS28, western) PMID:38227057; (TS22, RNA in situ) PMID:14681479; 1 more
- Arf4: (TS25, immunohistochemistry) PMID:37848288
- Arf5: (TS25, immunohistochemistry) PMID:37848288
- Arf6: (TS28, RNA in situ) PMID:16602821
- Arfgap2: (TS21, RNA in situ) PMID:15618518
- Arfgef2: (TS27, immunohistochemistry) PMID:16320251; (TS27, RNA in situ) PMID:16320251; 2 more
- Arfgef3: (TS28, RNA in situ) PMID:16602821
- Arg1: (TS28, RNA in situ) PMID:16602821
- Arg2: (TS22, RNA in situ) PMID:14681479
- Arhgap11a: (TS24, RNA in situ) PMID:15226823; (TS22, RNA in situ) PMID:14681479
- Arhgap15: (TS27, knock-in reporter) PMID:36568982; (TS28, knock-in reporter) PMID:36568982
- Arhgap23: (TS28, knock-in reporter) PMID:24194600
- Arhgap27: (TS28, RNA in situ) PMID:15226823
- Arhgap32: (TS22, RNA in situ) PMID:12819203
- Arhgap33: (TS28, RNA in situ) PMID:16777849; (TS28, knock-in reporter) PMID:24194600
- Arhgap35 (Rho GTPase activating protein 35): (TS28, western) PMID:11044403
- Arhgap44: (TS28, RNA in situ) PMID:16602821
- Arhgap5: (TS22, RNA in situ) PMID:17953485; (TS22, RNA in situ) PMID:14681479; 1 more
- Arhgap8: (TS28, western) PMID:41862576; (TS27, western) PMID:41862576; 1 more
- Arhgdig (Rho GDP dissociation inhibitor gamma): (TS20, northern) PMID:16054116; (TS22, northern) PMID:16054116; 2 more
- Arhgef1: (TS26, western) PMID:27489999; (TS22, western) PMID:27489999; 3 more
- Arhgef10: (TS28, knock-in reporter) PMID:24194600
- Arhgef2: (TS26, western) PMID:15996550; (TS26, western) PMID:19448628; 7 more
- Arhgef25: (TS22, RNA in situ) PMID:21873192
- Arhgef5 (Rho guanine nucleotide exchange factor 5): (TS26, western) PMID:38932934; (TS22, western) PMID:38932934; 1 more
- Arhgef7: (TS28, RNA in situ) PMID:16602821; (TS24, RNA in situ) PMID:12799088
- Arhgef9: (TS28, RNA in situ) PMID:11168555; (TS28, RT-PCR) PMID:29184203; 1 more
- Arid1a: (TS27, RNA in situ) PMID:15618518; (TS24, RNA in situ) PMID:26655900; 4 more
- Arid1b: (TS28, RT-PCR) PMID:29184203; (TS24, RT-PCR) PMID:26655900; 4 more
- Arid2: (TS24, RT-PCR) PMID:26655900; (TS24, immunohistochemistry) PMID:26655900
- Arid3a: (TS28, knock-in reporter) PMID:24194600
- Arid3b: (TS27, RNA in situ) PMID:15618518
- Arid5b: (TS27, RNA in situ) PMID:15618518
- Arl13b: (TS28, immunohistochemistry) PMID:35259752
- Arl15 (ADP-ribosylation factor-like 15): (TS28, knock-in reporter) PMID:24194600
- Arl4c: (TS28, RNA in situ) PMID:16602821
- Arl6ip1: (TS28, knock-in reporter) PMID:24194600; (TS28, RNA in situ) PMID:15226823; 1 more
- Arnt: (TS23, immunohistochemistry) PMID:11074397; (TS27, RNA in situ) PMID:12502753
- Arnt2: (TS27, RNA in situ) PMID:12502753; (TS27, RNA in situ) PMID:15618518
- Arpc1a: (TS28, RNA in situ) PMID:16602821
- Arpc1b: (TS28, RNA in situ) PMID:16602821
- Arpc5l: (TS28, knock-in reporter) PMID:24194600
- Arpp21: (TS28, RNA in situ) PMID:16602821
- Arrb2: (TS28, knock-in reporter) PMID:24194600
- Art1: (TS22, RNA in situ) PMID:14681479
- Artn: (TS28, RNA in situ) PMID:16602821
- Arvcf: (TS28, RT-PCR) PMID:14614146; (TS26, RT-PCR) PMID:27984743; 1 more
- Arx: (TS23, RNA in situ) PMID:17953485; (TS23, RNA in situ) PMID:21122108; 15 more
- Asah1: (TS28, RNA in situ) PMID:16602821
- Asb3: (TS23, RNA in situ) PMID:21267068
- Asb4: (TS22, RNA in situ) PMID:14681479
- Asb5: (TS28, RNA in situ) PMID:16602821
- Asb8: (TS28, knock-in reporter) PMID:24194600
- Ascc1: (TS27, RNA in situ) PMID:16033648; (TS21, RNA in situ) PMID:16033648; 1 more
- Ascc2 (activating signal cointegrator 1 complex subunit 2): (TS28, knock-in reporter) PMID:24194600
- Ascl1: (TS20, RNA in situ) PMID:8948587; (TS20, RNA in situ) PMID:21467208; 10 more
- Ascl2: (TS22, RNA in situ) PMID:14681479
- Asf1b: (TS21, RNA in situ) PMID:15618518
- Ash2l: (TS24, RNA in situ) PMID:31315048; (TS22, RNA in situ) PMID:31315048; 1 more
- Asic4: (TS23, RNA in situ) PMID:21267068
- Asl: (TS22, RNA in situ) PMID:14681479
- Asns: (TS22, RNA in situ) PMID:14681479; (TS22, RNA in situ) PMID:37382163
- Aspa: (TS28, RNA in situ) PMID:16602821; (TS22, RNA in situ) PMID:14681479
- Aspm: (TS27, RNA in situ) PMID:12355089; (TS24, RNA in situ) PMID:30635555; 2 more
- Asrgl1: (TS22, RNA in situ) PMID:14681479
- Ass1 (argininosuccinate synthetase 1): (TS22, RNA in situ) PMID:14681479
- Astn1 (astrotactin 1): (TS28, RNA in situ) PMID:16602821
- Astn2: (TS24, northern) PMID:20573900; (TS28, RNA in situ) PMID:16602821; 3 more
- Atat1: (TS28, RNA in situ) PMID:23275437; (TS27, RT-PCR) PMID:29791853; 2 more
- Atcay: (TS28, RNA in situ) PMID:14556008
- Atf2 (activating transcription factor 2): (TS27, RNA in situ) PMID:15618518; (TS28, knock-in reporter) PMID:24194600
- Atf3: (TS28, RT-PCR)
- Atf4: (TS27, RNA in situ) PMID:15618518; (TS25, RT-PCR) PMID:38697111; 1 more
- Atf5: (TS22, RNA in situ) PMID:14681479
- Atf6b: (TS22, RNA in situ) PMID:14681479; (TS27, RNA in situ) PMID:15618518
- Atf7: (TS28, RNA in situ) PMID:16602821
- Atg12: (TS28, RNA in situ) PMID:16602821
- Atg13 (autophagy related 13): (TS27, western) PMID:29099309; (TS26, western) PMID:29099309; 1 more
- Atg14: (TS26, western) PMID:29099309
- Atg16l1: (TS24, RT-PCR) PMID:42072352; (TS28, RNA in situ) PMID:16602821; 1 more
- Atg3: (TS28, knock-in reporter) PMID:24194600; (TS28, RNA in situ) PMID:16602821
- Atg4b: (TS28, RNA in situ) PMID:16602821
- Atg4c: (TS28, RNA in situ) PMID:16602821
- Atg4d: (TS28, RNA in situ) PMID:16602821
- Atg5: (TS27, western) PMID:25227738; (TS23, western) PMID:25227738; 8 more
- Atg7: (TS28, RNA in situ) PMID:16602821
- Atg9a: (TS28, western) PMID:31142229; (TS28, immunohistochemistry) PMID:31142229; 2 more
- Atic: (TS22, RNA in situ) PMID:14681479; (TS28, RNA in situ) PMID:16602821
- Atl1: (TS28, RNA in situ) PMID:23999326
- Atm (ataxia telangiectasia mutated): (TS28, RNA in situ) PMID:9697112; (TS28, RNA in situ) PMID:16602821; 11 more
- Atmin: (TS28, RNA in situ) PMID:16602821
- Atn1: (TS28, knock-in reporter) PMID:24194600
- Atoh1: (TS28, RNA in situ) PMID:16602821
- Atoh7: (TS21, RNA in situ) PMID:15618518
- Atp10a (ATPase, class V, type 10A): (TS25, RT-PCR) PMID:23416452; (TS28, RT-PCR) PMID:23416452
- Atp11a: (TS28, RNA in situ) PMID:16602821
- Atp1a1: (TS28, western) PMID:26911348; (TS26, RNA in situ) PMID:12458206; 1 more
- Atp1a2: (TS28, RNA in situ) PMID:16602821; (TS28, western) PMID:26911348; 1 more
- Atp1a3: (TS24, RNA in situ) PMID:8203495; (TS28, knock-in reporter) PMID:24194600; 2 more
- Atp1b1: (TS22, RNA in situ) PMID:14681479; (TS28, RNA in situ) PMID:16602821; 1 more
- Atp1b2: (TS28, western) PMID:28373281
- Atp1b3 (ATPase, Na+/K+ transporting, beta 3 polypeptide): (TS28, RNA in situ) PMID:16602821
- Atp2a2: (TS28, knock-in reporter) PMID:24194600
- Atp2b1: (TS22, RNA in situ) PMID:14681479
- Atp2b2: (TS22, RNA in situ) PMID:14681479
- Atp2b3: (TS22, RNA in situ) PMID:14681479
- Atp5f1a (ATP synthase F1 subunit alpha): (TS25, western) PMID:27215380; (TS22, RNA in situ) PMID:14681479
- Atp5f1b: (TS22, RNA in situ) PMID:14681479; (TS28, RNA in situ) PMID:16602821
- Atp5f1c: (TS22, RNA in situ) PMID:14681479
- Atp5f1d: (TS22, RNA in situ) PMID:14681479
- Atp5if1: (TS28, RNA in situ) PMID:16602821
- Atp5mc2: (TS22, RNA in situ) PMID:14681479
- Atp5mc3: (TS22, RNA in situ) PMID:14681479
- Atp5mf: (TS22, RNA in situ) PMID:14681479; (TS28, RNA in situ) PMID:16602821
- Atp5mg: (TS22, RNA in situ) PMID:14681479; (TS28, knock-in reporter) PMID:24194600
- Atp5mk: (TS28, knock-in reporter) PMID:24194600
- Atp5pb: (TS22, RNA in situ) PMID:14681479
- Atp5pd: (TS22, RNA in situ) PMID:14681479
- Atp5pf: (TS22, RNA in situ) PMID:14681479
- Atp5po: (TS28, knock-in reporter) PMID:24194600
- Atp6ap1: (TS22, RNA in situ) PMID:14681479
- Atp6v0a1: (TS22, RNA in situ) PMID:14681479; (TS28, western) PMID:42072352
- Atp6v0b: (TS22, RNA in situ) PMID:14681479
- Atp6v0c: (TS24, RT-PCR) PMID:42072352; (TS28, RT-PCR) PMID:42072352; 2 more
- Atp6v0d1: (TS28, RT-PCR); (TS22, RNA in situ) PMID:14681479
- Atp6v0e2: (TS22, RNA in situ) PMID:14681479
- Atp6v1a: (TS22, RNA in situ) PMID:14681479; (TS28, western) PMID:42072352
- Atp6v1b1 (ATPase, H+ transporting, lysosomal V1 subunit B1): (TS23, RNA in situ) PMID:21267068; (TS22, RNA in situ) PMID:14681479
- Atp6v1b2: (TS22, RNA in situ) PMID:14681479
- Atp6v1c1: (TS22, RNA in situ) PMID:14681479
- Atp6v1d: (TS24, RT-PCR) PMID:42072352; (TS22, RNA in situ) PMID:14681479; 1 more
- Atp6v1e1: (TS22, RNA in situ) PMID:14681479
- Atp6v1f (ATPase, H+ transporting, lysosomal V1 subunit F): (TS22, RNA in situ) PMID:14681479
- Atp6v1g1: (TS22, RNA in situ) PMID:14681479; (TS28, immunohistochemistry) PMID:12133826; 1 more
- Atp6v1g2: (TS28, RNA in situ) PMID:12133826; (TS22, RNA in situ) PMID:14681479; 1 more
- Atp6v1h: (TS22, RNA in situ) PMID:14681479
- Atp7b: (TS22, RNA in situ) PMID:14681479
- Atp8a1 (ATPase phospholipid transporting 8A1): (TS28, knock-in reporter); (TS28, RT-PCR); 1 more
- Atp8a2: (TS28, RNA in situ) PMID:20683487; (TS27, RNA in situ) PMID:20683487
- Atp9a (ATPase, class II, type 9A): (TS28, RNA in situ) PMID:16602821
- Atr: (TS28, RT-PCR) PMID:34746147; (TS26, RT-PCR) PMID:34746147; 3 more
- Atrip: (TS28, knock-in reporter) PMID:24194600
- Atrnl1: (TS28, RNA in situ) PMID:14531729
- Atrx: (TS27, RNA in situ) PMID:7874112; (TS28, immunohistochemistry) PMID:15668733
- Atxn1: (TS28, RNA in situ) PMID:8789437
- Atxn10: (TS28, RNA in situ) PMID:16602821
- Atxn2: (TS23, immunohistochemistry) PMID:11471052; (TS28, immunohistochemistry) PMID:9668173; 1 more

Identifier: EMAPA:17544
Parent terms: part of telencephalon; part of cerebral hemisphere gray matter
Child terms with annotated genes: cerebral cortex mantle layer (267); cerebral cortex marginal layer (387); cerebral cortex ventricular layer (2597); cortical subplate (267); cerebral cortex subventricular zone (1249); cerebral cortex ventricular zone (176); cortical plate (2464); cerebral cortex intermediate zone (978); cerebral cortex marginal zone (90); neocortex (3261); cerebral cortex vascular element (32); cortical preplate (98)
